Organism: Mus musculus
Source: Enrichr library MGI Mammalian Phenotype 2017
Set type: genes associated with a phenotype

Genes (53):
- Ahr (aryl-hydrocarbon receptor)
- Anxa1 (annexin A1)
- Bcam (basal cell adhesion molecule)
- Bdnf (brain derived neurotrophic factor)
- Cbx2 (chromobox 2)
- Cdx2 (caudal type homeobox 2)
- Ceacam1 (CEA cell adhesion molecule 1)
- Cftr (CF transmembrane conductance regulator)
- Cyld (CYLD lysine 63 deubiquitinase)
- Dact1 (dishevelled-binding antagonist of beta-catenin 1)
- Edn3 (endothelin 3)
- Ednrb (endothelin receptor type B)
- Egfr (epidermal growth factor receptor)
- Epcam (epithelial cell adhesion molecule)
- Fermt1 (fermitin family member 1)
- Ffar2 (free fatty acid receptor 2)
- Fgf10 (fibroblast growth factor 10)
- Gast (gastrin)
- Gli3 (GLI-Kruppel family member GLI3)
- Gnai2 (G protein subunit alpha i2)
- Hr (Hr, lysine demethylase and nuclear receptor corepressor)
- Il10 (interleukin 10)
- Kif26a (kinesin family member 26A)
- Krt8 (keratin 8)
- Lmna (lamin A)
- Ltb (lymphotoxin B)
- Ltbp4 (latent transforming growth factor beta binding protein 4)
- Map3k8 (mitogen-activated protein kinase kinase kinase 8)
- Muc2 (mucin 2)
- Nfil3 (nuclear factor, interleukin 3, regulated)
- Nfkb1 (nuclear factor of kappa light polypeptide gene enhancer in B cells 1, p105)
- Nr5a2 (nuclear receptor subfamily 5, group A, member 2)
- Plg (plasminogen)
- Prkdc (protein kinase, DNA activated, catalytic polypeptide)
- Ptgs2 (prostaglandin-endoperoxide synthase 2)
- Raph1 (Ras association (RalGDS/AF-6) and pleckstrin homology domains 1)
- Rela (Rela proto-oncogene, NFKB subunit)
- Ret (ret proto-oncogene)
- Ripk1 (receptor (TNFRSF)-interacting serine-threonine kinase 1)
- Rorc (RAR-related orphan receptor gamma)
- Runx3 (runt related transcription factor 3)
- Sestd1 (SEC14 and spectrin domains 1)
- Shh (sonic hedgehog signaling molecule)
- Slc19a1 (solute carrier family 19 (folate transporter), member 1)
- Slc26a3 (solute carrier family 26, member 3)
- Tcf7l2 (transcription factor 7 like 2, T cell specific, HMG box)
- Tcra (T cell receptor alpha chain)
- Tlx2 (T cell leukemia, homeobox 2)
- Tnfaip8 (tumor necrosis factor, alpha-induced protein 8)
- Ttll3 (tubulin tyrosine ligase-like family, member 3)
- Ush1c (USH1 protein network component harmonin)
- Vdr (vitamin D (1,25-dihydroxyvitamin D3) receptor)
- Wnt5a (WNT family member 5A)

Gene list: MP:0000495 abnormal colon morphology
